Navoximod
Homo sapiens, Probes & Drugs

Targets (5):
- TDO2 (tryptophan 2,3-dioxygenase): biochemical pActivity 6.61; cellular pActivity 5.67
- IDO1 (indoleamine 2,3-dioxygenase 1): biochemical pActivity 7.55; cellular pActivity 7.0
- KCNH2 (potassium voltage-gated channel subfamily H member 2): biochemical pActivity 4.15
- CYP2D6 (cytochrome P450 family 2 subfamily D member 6 (gene/pseudogene)): biochemical pActivity 4.07
- CYP3A4 (cytochrome P450 family 3 subfamily A member 4): biochemical pActivity 5.24
